Organism: Macaca mulatta
Source: Gene Ontology annotations
Aspect: biological process
Evidence codes: IEA electronic annotation

Genes annotated directly: involved in, IEA (4):
- LOC717517 (group 10 secretory phospholipase A2)
- LPCAT3 (lysophosphatidylcholine acyltransferase 3)
- TMEM63B (transmembrane protein 63B)
- ZNHIT1 (zinc finger HIT-type containing 1)

GO term: intestinal stem cell homeostasis
Any biological process involved in the maintenance of the steady-state number of intestinal stem cells within a population of cells.
Identifier: GO:0036335
Parent terms: is a homeostasis of number of cells
